Charcot-Marie-Tooth disease dominant intermediate E
Danio rerio, Alliance of Genome Resources disease annotations

A Charcot-Marie-Tooth disease intermediate type that has material basis in heterozygous mutation in the INF2 gene on chromosome 14q32.

Identifier: DOID:0110205
Synonyms: autosomal dominant intermediate Charcot-Marie-Tooth disease type E; Charcot-Marie-Tooth disease-nephropathy syndrome; CHARCOT-MARIE-TOOTH NEUROPATHY WITH FOCAL SEGMENTAL GLOMERULONEPHRITIS; CMTDIE
Parent terms: is a Charcot-Marie-Tooth disease intermediate type; is a autosomal dominant disease
Evidence codes: IEA electronic annotation

Associated genes (3):
- fhdc1 (FH2 domain containing 1): implicated via orthology, IEA based on form3 (Dme)
- fhdc3 (FH2 domain containing 3): implicated via orthology, IEA based on form3 (Dme)
- inf2 (inverted formin 2): implicated via orthology, IEA based on INF2 (Hsa)
